Organism: Homo sapiens
Source: Enrichr library Rare Diseases GeneRIF Gene Lists
Set type: genes associated with a disease
Resource: https://www.ncbi.nlm.nih.gov/gene/about-generif

Genes (109):
ABCC9 ACE ACE2 ADRB1 AGT AGTR1 AKAP9 ANK2 ATP1B1 CACNA1C CACNA1D CACNA2D1 CACNB2 CALM1 CALM2 CALM3 CASQ2 CAV3 CAVIN1 CCN2 CYP2B6 CYP2D6 CYP3A4 DPP6 DSP
ERG FGF12 FKBP8 G6PC1 GINS3 GJA1 GPD1L HCN4 HEY2 HSP90AA1 HSPA8 HSPB7 JUP KCNA1 KCNAB2 KCNB2 KCND2 KCND3 KCNE1 KCNE2 KCNE3 KCNE5 KCNH1 KCNH2 KCNJ16
KCNJ2 KCNJ5 KCNJ8 KCNQ1 KCNQ1OT1 KCNT1 LMNA LRRC10 MECP2 MT-ND1 MYL4 NDFIP1 NDFIP2 NEDD4L NOS1 NOS1AP NR3C2 PHOX2B PICALM PKP2 PLN PRDM16 PRDM6 PRKAG2 PRKCA
PTPN11 RAB43 RAB4A RAF1 RANGRF RNF207 RYR1 RYR2 SCN10A SCN1A SCN1B SCN2B SCN3B SCN4A SCN4B SCN5A SCN9A SCNN1A SEMA3A SGK1 SGK3 SLC12A3 SLC4A3 SLC8A1 SLN
SNTA1 STK11 SULT1A1 TBX5 TPM1 TRDN TRPM4 TTN VCL

Set: Sudden Arrhythmia Death Syndrome
